# regulation of leukocyte cell-cell adhesion

Organism: Sus scrofa
Source: Gene Ontology annotations
Aspect: biological process
Evidence codes: IEA electronic annotation

Any process that modulates the frequency, rate or extent of leukocyte cell-cell adhesion.

Genes annotated directly: involved in, IEA (5):
- FUT4 (fucosyltransferase 4)
- FUT7 (fucosyltransferase 7)
- FUT9 (fucosyltransferase 9)
- HHLA2 (HHLA2 member of B7 family)
- JAK3 (Janus kinase 3)

Further genes annotated to more specific terms (193):
EFNB2 CHST2 CBL VAV1 LOXL3 HAS2 IRF1 DLG5 PPARA TMIGD2 ADTRP FYN ANXA1 IL4 CD3E IFNB1 A0A8W4FCP5 SHH B2M IHH SKAP1 P15983 HSPD1 CCL25 PDCD1
RC3H1 CD47 LOC100736623 IL1A CD69 CD80 IL2RA VSIR RUNX3 FBXO38 LAPTM5 CBFB PRKCQ FOXJ1 IL6ST ZDHHC21 SOX12 XCL1 KLHL25 KLHL22 LOC102161654 RHOH IL4I1 LOC110255300 HAVCR2
VCAM1 DUSP3 CAV1 SMAD7 CD276 FLOT2 NKAP ASS1 LCK ICOS PTPN11 TNFSF11 FCHO1 PLA2G2F CTLA4 ABL1 PAG1 ZBTB16 MALT1 IL29 CCDC88B AP3B1 ICOSLG NFKBIZ ZBTB1
TGFB1 ZBTB7B GLMN ALOX5 NFAT5 IGFBP2 AIF1 ZMIZ1 PLA2G5 RHOA FGL1 PRKAR1A TIGIT DPP4 GATA3 SART1 LOC100739707 CCL28 STAT5B PDCD1LG2 VNN1 LGALS9 PRKAA1 IL12A UFL1
SLA-DQB1 CD44 PYCARD SLAMF1 CCR2 IGF2 MIA3 P15980 DAPL1 P15981 RAG1 ARG1 LAX1 SCRIB BRD2 KAT5 PTPRC GPNMB DOCK8 EP300 RARA LAG3 GCNT1 VTCN1 ETS1
PCK1 HFE TNF CD1D ASCL2 ZP3 TNFSF9 RELA ZC3H8 RASGRP1 IL12B TMEM131L CARD11 LEP IL18 SLA-DMB IL1B IL23A XBP1 IL21 NCK1 FOXP3 TBX21 CYRIB CD28
CD6 CD274 CD40LG DUSP10 IL2 MDK A0A8W4FF84 HSPH1 CD24 EPHA4 SELP RASAL3 PLA2G2A TRAF6 SELE WNK1 PLA2G2D PTPN22 IL15 HLA-DOB TYK2 LOC110258578 ZP4 ITGB2 CD27
STAT5A ARG2 IRAK1 AMBRA1 SOX4 AGER IL6 VSIG4 TNFRSF13C RC3H2 GLI3 CXCL12 CD5 FOXO3 JAK2 CD81 TFRC TIPE2

Identifier: GO:1903037
Synonyms: regulation of leukocyte adhesion; regulation of leukocyte cell adhesion
Parent terms: is a regulation of cell-cell adhesion
Regulates: regulates leukocyte cell-cell adhesion
Child terms with annotated genes: regulation of monocyte aggregation (2); negative regulation of leukocyte cell-cell adhesion (68); positive regulation of leukocyte cell-cell adhesion (140); regulation of leukocyte adhesion to vascular endothelial cell (23)
